Relations of Homo sapiens TRA2B in MSigDB transcription factor motif sets, through Pathway Commons

TRA2B has its expression controlled by CREB1; E2F1; E2F4; E4F1; EGR1; EGR4; RB1; TFDP1; TFDP2; YY1; ZBTB14.